SPCS2 (Homo sapiens): relations recorded in MSigDB transcription factor motif sets

SPCS2 has its expression controlled by GTF3A; MAZ; TCF3; YY1.